MP:0008126 increased dendritic cell number
Mus musculus, Enrichr library MGI Mammalian Phenotype 2017

Set type: genes associated with a phenotype

Genes (23):
- Tnf (tumor necrosis factor)
- Itgb2 (integrin beta 2)
- Ptprc (protein tyrosine phosphatase receptor type C)
- Il18 (interleukin 18)
- Cx3cr1 (C-X3-C motif chemokine receptor 1)
- Foxp3 (forkhead box P3)
- Gpa33 (glycoprotein A33 transmembrane)
- Abcg1 (ATP binding cassette subfamily G member 1)
- Ptpn22 (protein tyrosine phosphatase, non-receptor type 22 (lymphoid))
- Runx3 (runt related transcription factor 3)
- Mir142hg (Mir142 host gene (non-protein coding))
- Ada (adenosine deaminase)
- Aire (autoimmune regulator)
- Tyrobp (TYRO protein tyrosine kinase binding protein)
- Zbtb46 (zinc finger and BTB domain containing 46)
- Inpp5d (inositol polyphosphate-5-phosphatase D)
- Lyn (Lyn proto-oncogene, Src family tyrosine kinase)
- Ube2g1 (ubiquitin-conjugating enzyme E2G 1)
- Myd88 (myeloid differentiation primary response gene 88)
- Ccr2 (C-C motif chemokine receptor 2)
- Pla2g2d (phospholipase A2, group IID)
- Xcl1 (chemokine (C motif) ligand 1)
- Ptpn6 (protein tyrosine phosphatase, non-receptor type 6)
